Organism: Mus musculus
Source: MSigDB 2026.2.Mm, Mammalian Phenotype Ontology

Members (23):
Hoatz Derl2 Adam19 Spag17 Galnt1 Ddr2 Oxt Antxr2 Nr1h2 Ppp1r13l Cenpb Kalrn Inhbb F13a1 Kpna1 Pfdn5 Ap3b1 Kcnn3 Rps12 B3gnt5 F3 Nrk Itgb3

Gene set: MP_PREGNANCY_RELATED_PREMATURE_DEATH
death occurring before the normal life span of an organism, occurring during pregnancy, parturition or lactation
Exact source: MP:0008028
